Organism: Homo sapiens
Source: Human Phenotype Ontology gene annotations

Genes with this phenotype in their diseases (1):
- RAB32 (RAB32, member RAS oncogene family): Parkinson disease 26, autosomal dominant, susceptibility to (OMIM:620923, 1/1)

Phenotype: Substantia nigra dopaminergic neuron loss
Degeneration and loss of neurons in the substantia nigra of the brain.
Identifier: HP:0034694
Parent terms: is a Abnormal substantia nigra morphology
